Organism: Mus musculus
Source: Enrichr library MGI Mammalian Phenotype Level 4 2024
Set type: genes associated with a phenotype
Resource: http://www.informatics.jax.org/

Genes (84):
- Abca7 (ATP-binding cassette, sub-family A member 7)
- Abcg5 (ATP binding cassette subfamily G member 5)
- Abcg8 (ATP binding cassette subfamily G member 8)
- Ache (acetylcholinesterase)
- Acot13 (acyl-CoA thioesterase 13)
- Adcyap1 (adenylate cyclase activating polypeptide 1)
- Adgra1 (adhesion G protein-coupled receptor A1)
- Aebp1 (AE binding protein 1)
- Agpat2 (1-acylglycerol-3-phosphate O-acyltransferase 2)
- Alkal2 (ALK and LTK ligand 2)
- Amer1 (APC membrane recruitment 1)
- Arid5b (AT-rich interaction domain 5B)
- Braf (B-Raf proto-oncogene, serine/threonine kinase)
- Bscl2 (BSCL2 lipid droplet biogenesis associated, seipin)
- C1qtnf2 (C1q and tumor necrosis factor related protein 2)
- C3 (complement component 3)
- Cav1 (caveolin 1, caveolae protein)
- Cbl (Cbl proto-oncogene)
- Cebpa (CCAAT/enhancer binding protein alpha)
- Chd2 (chromodomain helicase DNA binding protein 2)
- Cidec (cell death-inducing DFFA-like effector c)
- Clstn3 (calsyntenin 3)
- Cnot6l (CCR4-NOT transcription complex, subunit 6-like)
- Crebbp (CREB binding protein)
- Cxcl14 (C-X-C motif chemokine ligand 14)
- Dnajc15 (DnaJ heat shock protein family (Hsp40) member C15)
- Dock7 (dedicator of cytokinesis 7)
- E2f3 (E2F transcription factor 3)
- Eif4ebp1 (eukaryotic translation initiation factor 4E binding protein 1)
- Fgf21 (fibroblast growth factor 21)
- Gatm (glycine amidinotransferase (L-arginine:glycine amidinotransferase))
- Gdf3 (growth differentiation factor 3)
- Glra1 (glycine receptor, alpha 1 subunit)
- Gnas (GNAS complex locus)
- Gpd2 (glycerol phosphate dehydrogenase 2, mitochondrial)
- Gpsm1 (G-protein signalling modulator 1 (AGS3-like, C. elegans))
- Gusb (glucuronidase, beta)
- Hr (Hr, lysine demethylase and nuclear receptor corepressor)
- Htr2c (5-hydroxytryptamine (serotonin) receptor 2C)
- Htr4 (5 hydroxytryptamine (serotonin) receptor 4)
- Id2 (inhibitor of DNA binding 2)
- Igf2bp2 (insulin-like growth factor 2 mRNA binding protein 2)
- Igfbp3 (insulin-like growth factor binding protein 3)
- Impact (impact, RWD domain protein)
- Kl (klotho)
- Lipa (lipase A, lysosomal acid type)
- Lipe (lipase E, hormone sensitive type)
- Lmna (lamin A)
- Lrrc8c (leucine rich repeat containing 8 family, member C)
- Lyplal1 (lysophospholipase-like 1)
- Mark2 (MAP/microtubule affinity regulating kinase 2)
- Mark3 (MAP/microtubule affinity regulating kinase 3)
- Mir22 (microRNA 22)
- Mir378a (microRNA 378a)
- Mlxipl (MLX interacting protein-like)
- Ncoa3 (nuclear receptor coactivator 3)
- Nipbl (NIPBL cohesin loading factor)
- Myc (Myc proto-oncogene, bHLH transcription factor)
- Nos2 (nitric oxide synthase 2, inducible)
- Npffr2 (neuropeptide FF receptor 2)
- Npy2r (neuropeptide Y receptor Y2)
- Opa3 (optic atrophy 3)
- Pck1 (phosphoenolpyruvate carboxykinase 1, cytosolic)
- Pdyn (prodynorphin)
- Phyh (phytanoyl-CoA hydroxylase)
- Pla2g1b (phospholipase A2, group IB, pancreas)
- Pparg (peroxisome proliferator activated receptor gamma)
- Ppargc1b (peroxisome proliferative activated receptor, gamma, coactivator 1 beta)
- Prkar2b (protein kinase, cAMP dependent regulatory, type II beta)
- Ptpn1 (protein tyrosine phosphatase, non-receptor type 1)
- Rbl1 (RB transcriptional corepressor like 1)
- Rhbdf1 (rhomboid 5 homolog 1)
- Rps6ka3 (ribosomal protein S6 kinase A3)
- Scd1 (stearoyl-Coenzyme A desaturase 1)
- Sgms1 (sphingomyelin synthase 1)
- Sh3pxd2b (SH3 and PX domains 2B)
- Sirt1 (sirtuin 1)
- Slc25a24 (solute carrier family 25 (mitochondrial carrier, phosphate carrier), member 24)
- Snrk (SNF related kinase)
- Tkt (transketolase)
- Tmeff2 (transmembrane protein with EGF-like and two follistatin-like domains 2)
- Ucp1 (uncoupling protein 1 (mitochondrial, proton carrier))
- Vgf (VGF nerve growth factor inducible)
- Zdhhc13 (zinc finger, DHHC domain containing 13)

Gene list: Decreased White Adipose Tissue Amount MP:0001783
